GO term: negative regulation of heterotypic cell-cell adhesion
Species: Mus musculus
Database: Gene Ontology annotations
Description: Any process that stops, prevents, or reduces the frequency, rate, or extent of heterotypic cell-cell adhesion.
Identifier: GO:0034115
Parent terms: is a negative regulation of cell-cell adhesion; is a regulation of heterotypic cell-cell adhesion; is a regulation of cell-cell adhesion involved in gastrulation
Regulates: negatively regulates heterotypic cell-cell adhesion
Aspect: biological process
Evidence codes: IBA biological aspect of ancestor; IEA electronic annotation; IGI genetic interaction; ISO sequence orthology; ISS sequence or structural similarity; NAS non-traceable author statement

Genes annotated directly (6):
- Adipoq (adiponectin, C1Q and collagen domain containing): involved in, ISS; IEA; ISO
- Il10 (interleukin 10): involved in, IGI with Tnf PMID:26808574
- Map2k5 (mitogen-activated protein kinase kinase 5): involved in, ISO; IEA
- Mbp (myelin basic protein): involved in, ISO
- Myadm (myeloid-associated differentiation marker): involved in, IBA; IEA; ISO
- Tnfaip3 (tumor necrosis factor, alpha-induced protein 3): involved in, NAS PMID:18006655; NAS PMID:19252225

Genes annotated directly: involved in, IEA; ISO (5):
- Apoa1 (apolipoprotein A-I)
- Il1rn (interleukin 1 receptor antagonist)
- Klf4 (Kruppel-like transcription factor 4 (gut))
- Mapk7 (mitogen-activated protein kinase 7)
- Wnk1 (WNK lysine deficient protein kinase 1)
